Organism: Homo sapiens
Source: Harmonizome dataset CTD Gene-Chemical Interactions
Set type: chemical
Association: gene-chemical associations by manual literature curation
Measurement: association by literature curation

Genes (91):
AHSA1, ARPC5, ATP5PD, BAX, BCL2, C1QBP, CAPZA1, CCDC18, CCT8, CDK4, CDKN2A, CIAPIN1, CLIC4, COX5A, CRKL, CSDE1, CYP21A2, ECHS1, EIF2B3, EIF5A, ERCC1, ERP29, ESD, FABP5, FLOT1,
G3BP1, GALNT13, GSTA1, GSTA3, GSTM1, GSTP1, GSTT1, HSPA1B, HSPA5, HYPK, IDH3A, IMMT, IMPDH2, KPNA4, KRT10, KRT2, LDHC, LGALS1, LMNA, MACF1, MCM7, MRPS22, NAPG, NAXE, NIT2,
NUTF2, PDCD6, PDIA3, PGAM1, PHPT1, PMPCB, PNP, PPA1, PPP2R1A, PPP2R5B, PRPS2, PSMA1, PSMB2, PSMB3, PSMB4, PSMB6, PSMB9, PSMD10, PSME1, RAB14, RFC5, RTL8A, SEPTIN11, SEPTIN2, SERPINB5,
SOD1, TALDO1, TBCA, TBCB, TIMM50, TNFRSF25, TP53, TPM4, TRPC7, TXN, TXNL1, UFD1, VCL, YWHAG, ZNF57, ZNF792

Gene set: microcystin RR
Link: http://ctdbase.org/detail.go?type=chem&acc=C063855
